intracellularly cAMP-activated cation channel activity
Homo sapiens, Harmonizome dataset GO Molecular Function Annotations 2025

Link: http://amigo.geneontology.org/amigo/term/GO:0005222
Set type: molecular function
Association: gene-molecular function associations from curated gene annotations
Measurement: association by literature curation

Genes (9):
CNGA4, CNGA1, CNGB1, HCN2, CNGA3, CNGB3, HCN4, HCN1, CNGA2
